Organism: Homo sapiens
Source: miEAA, NPInter mature

microRNAs (32):
hsa-miR-129-2-3p, hsa-miR-129-5p, hsa-miR-138-2-3p, hsa-miR-142-3p, hsa-miR-188-3p, hsa-miR-196b-3p, hsa-miR-204-3p, hsa-miR-205-5p, hsa-miR-211-3p, hsa-miR-214-5p, hsa-miR-3064-3p, hsa-miR-335-3p, hsa-miR-338-3p, hsa-miR-339-5p, hsa-miR-33a-3p, hsa-miR-33b-3p, hsa-miR-340-5p, hsa-miR-34a-3p, hsa-miR-34c-5p, hsa-miR-3529-5p, hsa-miR-379-3p, hsa-miR-449a, hsa-miR-449b-3p, hsa-miR-485-3p, hsa-miR-520d-5p,
hsa-miR-539-3p, hsa-miR-5590-3p, hsa-miR-613, hsa-miR-6504-3p, hsa-miR-670-5p, hsa-miR-6866-3p, hsa-miR-6884-5p

microRNA set: ERVK3-1
